# GOBP_POSITIVE_REGULATION_OF_SODIUM_ION_TRANSPORT

Organism: Homo sapiens
Source: MSigDB 2026.2.Hs, GO biological process

positive regulation of sodium ion transport

Members (31):
- WNK2 (WNK lysine deficient protein kinase 2)
- FXYD7 (FXYD domain containing ion transport regulator 7)
- FXYD1 (FXYD domain containing ion transport regulator 1)
- TESC (tescalcin)
- NOS1 (nitric oxide synthase 1)
- FXYD3 (FXYD domain containing ion transport regulator 3)
- FXYD6 (FXYD domain containing ion transport regulator 6)
- SCN5A (sodium voltage-gated channel alpha subunit 5)
- SCN4B (sodium voltage-gated channel beta subunit 4)
- GPD1L (glycerol-3-phosphate dehydrogenase 1 like)
- STK39 (serine/threonine kinase 39)
- PKP2 (plakophilin 2)
- SCN2B (sodium voltage-gated channel beta subunit 2)
- ATP1B1 (ATPase Na+/K+ transporting subunit beta 1)
- AHCYL1 (adenosylhomocysteinase like 1)
- FXYD5 (FXYD domain containing ion transport regulator 5)
- CHP1 (calcineurin like EF-hand protein 1)
- FXYD4 (FXYD domain containing ion transport regulator 4)
- SCN3B (sodium voltage-gated channel beta subunit 3)
- ANK3 (ankyrin 3)
- CNKSR3 (CNKSR family member 3)
- WNK3 (WNK lysine deficient protein kinase 3)
- PRSS8 (serine protease 8)
- FXYD2 (FXYD domain containing ion transport regulator 2)
- NKX2-5 (NK2 homeobox 5)
- ACTN4 (actinin alpha 4)
- ATP1B3 (ATPase Na+/K+ transporting subunit beta 3)
- FGF13 (fibroblast growth factor 13)
- ATP1B2 (ATPase Na+/K+ transporting subunit beta 2)
- SCN1B (sodium voltage-gated channel beta subunit 1)
- FXYD6P3 (FXYD domain containing ion transport regulator 6 pseudogene 3)

Exact source: GO:0010765
